Sebaceous adenoma
Homo sapiens, Enrichr library DisGeNET

Set type: genes associated with a disease
Resource: https://www.disgenet.org

Genes (23):
- AKT1 (AKT serine/threonine kinase 1)
- HRAS (HRas proto-oncogene, GTPase)
- KLLN (killin, p53 regulated DNA replication inhibitor)
- KRAS (KRas proto-oncogene, GTPase)
- KRT17 (keratin 17)
- MEN1 (menin 1)
- MIR184 (microRNA 184)
- MIR211 (microRNA 211)
- MIR486-1 (microRNA 486-1)
- MLH1 (mutL homolog 1)
- MSH2 (mutS homolog 2)
- MSH6 (mutS homolog 6)
- NRAS (NRAS proto-oncogene, GTPase)
- PIK3CA (phosphatidylinositol-4,5-bisphosphate 3-kinase catalytic subunit alpha)
- PLCD1 (phospholipase C delta 1)
- PTEN (phosphatase and tensin homolog)
- RAC1 (Rac family small GTPase 1)
- SDHB (succinate dehydrogenase complex iron sulfur subunit B)
- SDHC (succinate dehydrogenase complex subunit C)
- SDHD (succinate dehydrogenase complex subunit D)
- SEC23B (SEC23 homolog B, COPII component)
- TSC1 (TSC complex subunit 1)
- TSC2 (TSC complex subunit 2)
